# positive regulation of integrin activation (GO:0033625)

Organism: Mus musculus
Source: miEAA, GO Annotations indirect mature

microRNAs (35):
- mmu-miR-706
- mmu-miR-466n-5p
- mmu-miR-466n-3p
- mmu-miR-466e-3p
- mmu-miR-466a-3p
- mmu-miR-301b-3p
- mmu-miR-1192
- mmu-miR-344d-3p
- mmu-miR-3065-5p
- mmu-miR-669m-3p
- mmu-miR-466d-3p
- mmu-miR-1298-5p
- mmu-miR-495-3p
- mmu-miR-467g
- mmu-miR-669m-5p
- mmu-miR-297a-5p
- mmu-miR-186-5p
- mmu-miR-339-5p
- mmu-miR-15a-5p
- mmu-miR-292a-5p
- mmu-miR-410-3p
- mmu-miR-224-5p
- mmu-miR-3082-5p
- mmu-miR-290a-5p
- mmu-miR-466m-5p
- mmu-miR-125b-2-3p
- mmu-miR-466j
- mmu-miR-466h-5p
- mmu-miR-122-5p
- mmu-miR-344e-3p
- mmu-miR-297b-3p
- mmu-miR-543-3p
- mmu-miR-10a-5p
- mmu-miR-10b-5p
- mmu-miR-467f
